# Kmt2c (lysine (K)-specific methyltransferase 2C)

Organism: Mus musculus
Source: ChIP-Atlas target genes
Method: ChIP-seq peaks within 1 kb of the transcription start site, averaged over public experiments; at most 1,000 genes are listed

Genes ranked by mean peak score (1000):
Mib2, Sspn, Slc15a1, Spp1, 1700008O03Rik, Cd38, Zyg11a, Fbxo15, Camk1d, Lrrn2, Slc25a1, Stk38, Akap19, Pipox, Sptan1, Pik3r4, Gnpda1, Gjc1, Gpx1, Cnpy1, Msh6, Arl15, Chd9, Jund, Prrc1,
Anxa11, Uba2, Rbpj, Rif1, Stmn1, Etv1, Rbm14, Gm21992, Zfp819, Cluh, Klhl34, Urgcp, Tmem39a, Dido1, Mtf2, Cerkl, Sde2, Gid8, Tfrc, 1700016H13Rik, Ifitm7, Bmerb1, Dennd2c, Fubp3, Dmtn,
Lrriq4, Lrrc34, Mme, Cox6b1, Cst3, Hivep3, Gclm, Pdlim5, Rasgef1a, Calu, Myo10, Dhx32, Abi2, Ywhag, Vegfc, Hsd17b11, Usp10, Gm14393, Mymx, Map1a, Fabp3, Crk, Ldb1, Palld, Adgrg5,
Abcg2, Lrpap1, Clk1, Slc16a9, G2e3, Cdkn1a, Oplah, Klf3, Pelp1, Kdm3a, Slc12a4, Mllt6, Ubb, Cast, Cpsf4l, Gemin7, Upp1, Gcnt2, Atg10, Etfrf1, Dnai7, Zfp568, Calhm2, Tbrg1, Hyal1,
Nid2, Acp6, A930018P22Rik, Stmn2, Rnf125, Slc39a14, Wnt5b, Sars1, Adap1, Rbm41, Lamb2, Alg8, Enah, Snx10, Itga9, Plcxd1, Klk1, Ripply1, Pald1, Fam169a, Lactb2, Pou5f1, Dag1, Ndrg1, Trim7,
Rpe, Itm2b, Slc12a2, Ubr5, Cyp4f13, Bcam, Sbno1, Grk3, Cbx5, Ackr3, Tigd2, Zscan10, Mrps15, Fbxw10, Tdh, Tmem117, Tcea3, Znrf1, Cdx1, Ccdc60, Rcbtb1, Fancd2os, Zfp710, 4833439L19Rik, Hes3,
Bod1l, Zmat5, Uqcr10, Gm1070, Prdm14, Mrpl4, Cdc42ep4, Trim66, Tle6, Coq10a, Dpf1, Mtmr12, Hmces, Cep112, Zmynd8, Sulf1, H2ax, Ubr7, Phc1, Ptpn6, Slc27a2, Sema4b, Ptp4a2, Dppa2, Cdhr1,
Pabpc1, Pvr, Tmem191, Nlrc3, U2surp, Scd1, Agfg1, Prmt8, Lysmd3, Tcte3, Dynlt2a2, Dynlt2a3, Il17rd, Ckap4, Fam81a, Izumo2, Il33, Bmp8a, Notch4, Adam5, Fancg, Map4k4, Gadd45g, Trmt44, Slc16a5,
Sdc4, Sgk3, Adgra2, Nt5c3, Brwd1, Tfe3, Wsb2, S100a10, Ptprz1, Hlf, Ermardl1, Rab44, Rac1, Xrn2, S100a11, Hemk2, Fbxo5, Ccdc194, Rnaseh2b, Sntb2, Foxh1, Sfrp1, Ccdc68, Lgals3, Fblim1,
Terf1, Sun1, Igdcc3, Cdh10, Dixdc1, Ndrg2, Mapk4, Slc7a3, Asxl1, Smg5, Itga5, Porcn, Nr5a2, Itpka, Lman2, Tle5, Vgll4, Phf10, Ngfr, Gm2237, Dennd6a, Aifm2, Kank2, Dnajc6, Lrrtm3,
Spats1, Ccdc136, Trim72, Hck, Asb8, Mgat4f, Cd109, Shf, Osbpl1a, B3gnt5, Ubr4, AU018091, Ermardl2, Ubl3, Tomm5, Sike1, Tex19.1, Eno1, Ahnak, Raph1, Eif4e1b, Usp12, Tjp2, Dnah8, Shcbp1l,
Pdpk1, Enpp3, Insyn2b, Pou2f1, Tada3, Arpc4, Cd55, Fzd10, Trim71, Serpina3i, Tfeb, Armcx1, Avpi1, Pdk1, Rps29, Slc6a16, A2m, Cmklr2, Bmpr1b, Slc6a7, Gm3752, Fbxl3, Klf11, Mrfap1, Castor1,
Phyh, Fxr1, Ass1, Sfi1, Kmt2c, Gm45871, Nr6a1, Naa30, Eogt, Ank2, Tmed7, Eif1a, Nkain4, Wwc2, Hmga1, Ly6g6e, Slc13a2, Hvcn1, Bcat1, Gm3173, Rab1a, Atg2a, Ermard, Ddx17, Wnt8a,
Ccdc107, Eif2b5, Ca14, Ccn2, Rsph4a, Gsta4, Mars1, Fbxo27, Poldip3, Spred1, Klf13, Sh2d4b, Plekhf2, Klhdc7a, Amt, L3mbtl2, Pkd2, Pym1, Rubcn, Fyttd1, Mcmdc2, Slc43a1, Tex50, Lefty1, Myh10,
Bmp4, Kat6a, Atp5mf, Pcnx4, Rbm47, Cripto, Frrs1, Stat4, B230307C23Rik, Tmc6, Ndrg4, Mdk, Bcap31, Abcd1, Mfge8, Zw10, Tm7sf3, Oasl1, Dennd1a, Pla2g4e, Erf, Oas1g, Arhgap28, Hmga1b, Amotl2,
Fam169b, Slc4a8, Cdkn2aip, Hspb9, Hbp1, Slc44a2, Ppp1ca, Gm3739, Acaa2, Fndc11, Tlx2, Seh1l, Foxn2, Picalm, Tpd52, Wipf1, Msra, Rerg, Nfat5, Pepf, Phldb1, Rps8, Limk2, Mb21d2, Ctnna1,
Mad1l1, Gm20346, Setd5, Mmp11, Chchd10, Rusc2, Tgm3, Rab34, Zfp998, Prdm10, Plec, Nudt1, Epb41l1, Ap3b2, Clps, Gm3636, Zkscan17, Set, Asmt, Wscd2, Gnpnat1, Fundc1, Gipc2, Usp48, Clec12a,
Lmnb1, Slco5a1, Pura, Odc1, Thbs2, Eif4h, Liph, Kctd4, Mob4, Zfp148, Csrp1, Atp10d, Mpc1, Uqcc6, Nfe2l1, Dram2, Cept1, Shc2, Cpeb3, Cbln3, Zfp36, Sptbn4, Hspb1, Slc35e3, Mbd2,
Runx1t1, Glrx3, Patj, Tmem40, Slc35f2, Nup107, Smarca5, Trrap, Dsg2, Prrt3, Ube4b, Bnip1, Gramd2a, Ascc2, Iqank1, Sack1h, Mkrn1, Or8g55, Spg11, Hjurp, A730008H23Rik, Cryba4, Stmp1, Hspe1, Hspd1,
Ftl1, Zfp335, Slc25a4, Arid3b, Faap20, Rnf10, Nanog, Susd6, Spry4, Sbno2, Ccm2, Bpifb5, Pglyrp1, Pnrc1, Ube2g1, Trim36, Msrb2, Sphk2, Ddn, Tubb4b, Smad6, Ier5l, Map2k7, Ahnak2, BC028528,
Otud7b, Gprc5a, Slc12a8, Sertad3, Srms, Ptk7, Adcy9, Mpv17l2, Plod1, Hsd17b2, Slc39a2, Plin3, Ost4, Nav2, Anxa2, Ctdsp2, Lrch1, Mdm2, Slc5a11, Mtss1, Irf2bpl, Fignl1, Mesd, Col5a3, Tead2,
Exoc2, Nod2, Nhsl3, Atcay, Itgb1, Vmn2r12, Ankrd6, Ak1, Mpped2, Dgkh, Ptch2, Abl1, Mreg, Pgls, Zfp658, Unc13d, Thrap3, Tnnt1, Mrm2, Chrna9, P4ha1, Rhpn2, Glul, S1pr1, Triml2,
Loxl3, Dok1, Mc5r, Gm33933, Lmna, Cass4, Sema6c, Sirt1, Snx18, Scd2, Lpar1, Dyrk3, Copz2, Tpm3, Ahdc1, Cuedc1, Tmem177, Tbc1d10c, Myh7b, Phf23, Zfp64, Rb1cc1, Nqo2, Lpar6, Kras,
Kifc3, Csrp2, Mobp, Racgap1, Smox, Ebi3, Sox12, Ifitm1, 2410137M14Rik, Ca3, Otx2, Med11, Csrnp1, Tmem184b, Iqgap1, Serpine1, Pdik1l, Cpsf6, Utp14b, Acsl3, Samtor, Tlk2, Ston1, Rara, Clec2d,
Ap1s1, Chmp4c, H1f2, Stx11, Skil, Slc25a5, Tbl1x, Ube2z, Aqp3, Pdp2, Actb, Xaf1, Stmn3, Gsn, Rtn4, Dnajc21, Pole4, Serf2, Npb, Ano6, Ubap2, Serpinh1, Cdc14b, Sod1, Tbl1xr1,
Dis3l, Rln1, Azin1, Stk35, Mcur1, Wwtr1, Zfp655, Rdm1, Mbd3, Idh1, Sh3tc1, Anxa3, Tob1, Llgl1, Ankrd10, Lynx1, Sptbn1, Gabbr1, Srrm2, Dab2ip, Frg2f1, Foxj3, Impdh2, L1td1, Prelid2,
Agpat2, Acot7, Rgs12, Chordc1, Kif19b, Col13a1, Tuba1c, Serping1, Hk2, Elovl6, Uspl1, Il1r1, Acot9, Morc2b, Ttc4, Calr, Wsb1, Gtf3c6, Irf1, Zfp341, Gmnn, Asap3, Gsr, Fbxl22, Ckmt1,
Sgms1, Spdye4c, Map3k12, Ggnbp2, Padi2, Dgcr8, Cx3cl1, Tlnrd1, Ccdc91, Vapa, Bmpr1a, Tagln3, St3gal2, Zfp978, Cd59b, Aasdh, Zfp948, Psap, Zdhhc18, Nedd4, Tinagl1, Pcolce, AI467606, Hk3, Mapkapk5,
Ang2, Nadsyn1, Dhcr7, Tgif2, Rpia, Ddx59, Zfp469, Apof, Cabcoco1, Psmd12, Phf11d, Slc38a2, Sacs, Ly6e, Plscr1, Tmem63c, Ncs1, Slc39a3, Kif7, C2cd2l, Ddit4, Ndufaf5, Esf1, Mief1, Enpp4,
Kmt2a, Slc1a5, Tcp11, Tsn, Tbc1d15, Hdac9, Pcf11, Crocc, Mtch2, Prdx1, Osbpl9, Cdkl3, Gatad2a, Zfp7, Mylpf, Osr2, Rfx4, Nsun6, Arl5b, Nid1, Ccdc63, Cdv3, Zc3hav1l, Hexa, Fbln1,
Glis2, Fam168a, Ubtd1, Mms19, Robo4, Dync1i2, Crem, Gde1, S100a6, T2, Zfp182, Socs3, Dse, Slc12a9, Gjb3, Ttk, B4galt1, Add1, Actr2, Tent5c, Lpp, Fam222b, Dmc1, Rab4a, Ppp1r15b,
Pnp, Zfp42, Arl4a, Stk24, Hnrnpa2b1, Cbx3, Tuba1a, Slc25a3, Neurog1, Rsph3b, Scaper, Mapk14, Cd63, Chst8, Caprin1, Stk38l, Mapk1ip1l, Ilrun, Edn1, Maea, Gm10406, Mllt10, Atp2a2, Vgll3, Pir,
Shroom3, H2bc6, Brpf1, 1700024J04Rik, Dgka, Ryr2, Serpinb9b, Crmp1, Tubb3, Slc12a6, Me1, Rhobtb3, A4galt, Kctd18, Tsku, Tuba1b, Hnrnpf, Nr4a2, Abhd10, Vdac1, Pgpep1, Blmh, Cstb, Mtss2, Ncoa3,
E4f1, Lima1, Shroom2, Mlip, Capg, Trnau1ap, Cox20, Phax, Mrpl37, Cyb5rl, Aldh7a1, Syngr1, Fam107a, Ablim1, Decr1, Zfp428, Gls, Tbc1d24, Cpt1a, Socs2, Ywhah, Dynlt4, Slc35g1, Btbd19, Tmem131l,
Hesx1, Slc19a3, Pccb, Lrrc61, Mlf2, Faf1, Pip4p2, Gnb4, Fah, Ptma, Slc6a6, Eps15, Gpr83, Gpd2, Cmtm7, Acads, Rabgef1, Loxl4, Shc4, Lasp1, Lamc1, Erbb2, Ywhae, Pmvk, Ppp2ca,
Ghdc, Bnip3l, Wdsub1, Ypel3, Riok2, Rcan1, Arhgap12, Khdrbs1, Gm3696, Ccdc74a, Padi4, Inf2, Tmem248, Rnf220, Nedd4l, Tm4sf5, Tubb2b, Neurl4, Amacr, Pygl, Pak1, Macroh2a1, Them4, Mageb16, H3f3a,
Irgm1, Zfp408, Tomm22, Calm1, Zcrb1, Pphln1, Myadm, Arap1, Slc66a3, Epb41l2, Nrg4, Dbnl, Arih2, Adss, Zfat, Slc39a4, Nfkbia, Kdm2b, Arsa, Nherf1, Pa2g4, Capn1, Trim59, Kcnmb2, Galk1,
Zbtb2, Fam53c, Has3, Rnf38, Dleu7, Zfpl1, Oas1a, Cdca5, Trap1, Tmem63b, Mrpl14, Or8g19, Alox12, Rbpms2, Erc1, Dynll1, Sall4, Fmn1, Pprc1, Tbc1d9, Nutf2, H3f3b, Tep1, Tomm20, Mta2,
Acyp2, Ccnd3, Zbtb37, Mill2, Ist1, Dars1, Tcf4, Plekhh1, Trp53bp1, Cyp2s1, Srebf1, Siral2, Ndufaf3, Tmem220, Nol9, Xpo6, Stk11ip, Mapre2, Cd151, Mrpl40, Hira, Dclre1b, Ap4b1, Washc1, Stat3,
Tmsb10, Tppp3, Plekhg5, Gmfb, Arpc1b, Tbc1d14, Slc7a9, Syncrip, Surf6, Atl2, 2810408A11Rik, Cd59a, Shisa2, Cers5, Cecr2, Nodal, Lyrm7, Rest, Tiparp, Rflna, Actr10, Dhx30, Mapk8ip2, Mall, Kat2a
